Gene set: GOBP_CLATHRIN_DEPENDENT_ENDOCYTOSIS
Species: Homo sapiens
Database: MSigDB 2026.2.Hs, GO biological process
Description: clathrin-dependent endocytosis
Exact source: GO:0072583

Members (57):
- AP2S1 (adaptor related protein complex 2 subunit sigma 1)
- WASL (WASP like actin nucleation promoting factor)
- LMBRD1 (LMBR1 domain containing 1)
- SIGLEC1 (sialic acid binding Ig like lectin 1)
- PIP5K1C (phosphatidylinositol-4-phosphate 5-kinase type 1 gamma)
- ITSN1 (intersectin 1)
- AP2B1 (adaptor related protein complex 2 subunit beta 1)
- EPN3 (epsin 3)
- AP2A2 (adaptor related protein complex 2 subunit alpha 2)
- AP2M1 (adaptor related protein complex 2 subunit mu 1)
- DGKD (diacylglycerol kinase delta)
- UBQLN2 (ubiquilin 2)
- SGIP1 (SH3GL interacting endocytic adaptor 1)
- MAGI2 (membrane associated guanylate kinase, WW and PDZ domain containing 2)
- MYCBPAP (MYCBP associated protein)
- PIK3CB (phosphatidylinositol-4,5-bisphosphate 3-kinase catalytic subunit beta)
- BMP2K (BMP2 inducible kinase)
- GPR107 (G protein-coupled receptor 107)
- DAB2 (DAB adaptor protein 2)
- STON2 (stonin 2)
- SNAP91 (synaptosome associated protein 91)
- SCYL2 (SCY1 like pseudokinase 2)
- NEU3 (neuraminidase 3)
- DLL1 (delta like canonical Notch ligand 1)
- SYNJ1 (synaptojanin 1)
- EPN2 (epsin 2)
- INPP5F (inositol polyphosphate-5-phosphatase F)
- ENTHD1 (ENTH domain containing 1)
- DNM1 (dynamin 1)
- AP2A1 (adaptor related protein complex 2 subunit alpha 1)
- AAK1 (AP2 associated kinase 1)
- FCHO2 (FCH and mu domain containing endocytic adaptor 2)
- UNC119 (unc-119 lipid binding chaperone)
- CLTC (clathrin heavy chain)
- USH1G (USH1 protein network component sans)
- GAK (cyclin G associated kinase)
- CLTB (clathrin light chain B)
- FCHSD2 (FCH and double SH3 domains 2)
- CANX (calnexin)
- SMAP1 (small ArfGAP 1)
- CCDC32 (coiled-coil domain containing 32)
- DNAJC6 (DnaJ heat shock protein family (Hsp40) member C6)
- EPN1 (epsin 1)
- CLTA (clathrin light chain A)
- TNK2 (tyrosine kinase non receptor 2)
- HIP1R (huntingtin interacting protein 1 related)
- SH3GL3 (SH3 domain containing GRB2 like 3, endophilin A3)
- ITGA4 (integrin subunit alpha 4)
- GAS7 (growth arrest specific 7)
- FNBP1L (formin binding protein 1 like)
- PICALM (phosphatidylinositol binding clathrin assembly protein)
- FCHO1 (FCH and mu domain containing endocytic adaptor 1)
- STON1 (stonin 1)
- ARHGEF37 (Rho guanine nucleotide exchange factor 37)
- ITSN2 (intersectin 2)
- SLC9B2 (solute carrier family 9 member B2)
- HSPA8 (heat shock protein family A (Hsp70) member 8)
